TEF4
Saccharomyces cerevisiae, YeastEnrichr library PPI Hubs BioGRID 2018

Set type: interaction partners of the named gene

Genes (83):
GUS1 OLA1 KIN2 MMS22 SIR3 TMA19 SHE2 AIM4 URN1 DHH1 RPN1 BMH1 TEF2 PFK1 CAM1 RAD59 SPB4 GCN5 MET30 UBP3 SBP1 HSC82 LSM1 BFR1 TOM1
SSB2 RPT5 PAT1 CSE4 ECM2 SAM50 NEW1 LAM1 WHI3 MGA2 SMT3 RVB2 MFT1 RPN2 TEM1 RPN11 BMH2 PUF2 SGF29 EFT1 TAF5 RPF2 SSB1 PRE1 BUD20
SKP1 SCP160 TAF2 RPN10 EFB1 FAP1 HOG1 CDC55 KAP123 ILV1 RVB1 RLP7 ADA2 CDC28 SEN15 GFA1 SPT7 SEC2 RAD26 DCP2 BUD27 TEF1 HSP82 FUS3 PSA1
COG6 CMP2 TMA46 IES1 UBC SRO9 PUF3 SEC27
